# ZIC1

Organism: Homo sapiens
Source: miEAA, TransmiR Transcription factors precursor

microRNAs (3):
- hsa-mir-23a
- hsa-mir-24-2
- hsa-mir-27a
